TCA Cycle Mus musculus WP434
Mus musculus, Enrichr library WikiPathways 2016

Set type: genes taking part in a curated pathway
Resource: http://www.wikipathways.org/index.php/Download_Pathways

Genes (30):
Idh3b Mdh2 Ogdh Pdk2 Sdhd fh Suclg2 Sdhb Mdh1 Pdp1 Sucla2 Dld Idh3a Pdha1 Pdk4 Dlat Dlst Sdhc Cs Aco2 Pdp2 Pdk3 Sdha Pdk1 Idh3g
Suclg1 pc Pdhx Pdhb Idh2
